# extrahepatic bile duct adenocarcinoma

Organism: Rattus norvegicus
Source: Rat Genome Database disease ontology annotations
Evidence codes: ISO sequence orthology

An extrahepatic bile duct carcinoma that derives from epithelial cells of glandular origin.

Genes annotated directly (4):
- Pbrm1 (polybromo 1): disease progression, ISO PMID:25536104
- Bap1 (BRCA1 associated deubiquitinase 1): disease progression, ISO PMID:25536104
- Rac1 (Rac family small GTPase 1): ISO PMID:21537609
- Slc7a5 (solute carrier family 7 member 5): disease progression, ISO PMID:24890221

Identifier: DOID:3495
Synonyms: adenocarcinoma of extrahepatic bile duct; extrahepatic cholangiocarcinoma; extrahepatic cholangiocarcinomas
Parent terms: is a extrahepatic bile duct carcinoma; is a bile duct adenocarcinoma
